Organism: Homo sapiens
Source: Enrichr library PFOCR Pathways 2023
Set type: genes read from a pathway figure of a published paper
Resource: https://pfocr.wikipathways.org/

Genes (9):
SMAD2, EGF, EGFR, PTH, SMAD4, RUNX2, ZEB1, ZEB2, GSK3B

Gene list: PMC6549079 F4
Study: PMC6549079
